pyrithione zinc
Homo sapiens, DrugCentral

Targets (14):
- CA4 (carbonic anhydrase 4): pKi 5.21; enzyme
- CA14 (carbonic anhydrase 14): pKi 5.54; enzyme
- CA6 (carbonic anhydrase 6): pKi 5.62; enzyme
- KCNQ1 (potassium voltage-gated channel subfamily Q member 1): activator; pEC50 5; ion channel
- CA13 (carbonic anhydrase 13): pKi 5.38; enzyme
- KCNQ2 (potassium voltage-gated channel subfamily Q member 2): activator; pEC50 5.8; ion channel
- CA5B (carbonic anhydrase 5B): pKi 5.45; enzyme
- CA7 (carbonic anhydrase 7): pKi 5.11; enzyme
- KCNQ4 (potassium voltage-gated channel subfamily Q member 4): activator; pEC50 5; ion channel
- CA12 (carbonic anhydrase 12): pKi 5.27; enzyme
- CA5A (carbonic anhydrase 5A): pKi 5.29; enzyme
- KCNQ5 (potassium voltage-gated channel subfamily Q member 5): activator; pEC50 5; ion channel
- CA3 (carbonic anhydrase 3): pKi 5.79; enzyme
- CA9 (carbonic anhydrase 9): pKi 5.76; enzyme
